# NONHSAG035866

Organism: Homo sapiens
Source: miEAA, NPInter precursor

microRNAs (5):
hsa-mir-194-2, hsa-mir-411, hsa-mir-216b, hsa-mir-98, hsa-mir-150
